Organism: Mus musculus
Source: Gene Ontology annotations
Aspect: biological process
Evidence codes: IMP mutant phenotype; TAS traceable author statement

Genes annotated directly (3):
- Jak3 (Janus kinase 3): involved in, TAS PMID:7594533
- Stat5b (signal transducer and activator of transcription 5B): acts upstream of or within, IMP PMID:9841920
- Gab3 (growth factor receptor bound protein 2-associated protein 3): acts upstream of or within, IMP PMID:31375526

Further genes annotated to more specific terms (9):
- Cd4 (CD4 antigen)
- Il15 (interleukin 15)
- Il15ra (interleukin 15 receptor, alpha chain)
- Il2rb (interleukin 2 receptor, beta chain)
- Il2rg (interleukin 2 receptor, gamma chain)
- Jak1 (Janus kinase 1)
- Plcb1 (phospholipase C, beta 1)
- Stat3 (signal transducer and activator of transcription 3)
- Stat5a (signal transducer and activator of transcription 5A)

GO term: response to interleukin-15
Any process that results in a change in state or activity of a cell or an organism (in terms of movement, secretion, enzyme production, gene expression, etc.) as a result of an interleukin-15 stimulus.
Identifier: GO:0070672
Synonyms: response to IL-15
Parent terms: is a response to cytokine
Child terms with annotated genes: cellular response to interleukin-15 (10)
